ACTB
Homo sapiens, Harmonizome dataset Hub Proteins Protein-Protein Interactions

actin, beta. This gene encodes one of six different actin proteins. Actins are highly conserved proteins that are involved in cell motility, structure, and integrity. This actin is a major constituent of the contractile apparatus and one of the two nonmuscle cytoskeletal actins. [provided by RefSeq, Jul 2008] (NCBI Entrez Gene Database, 60)

Link: http://www.ncbi.nlm.nih.gov/gene/60
Set type: hub protein
Association: protein-hub protein associations from aggregated protein-protein interaction data
Measurement: association by data aggregation

Genes (331):
ABRA ACTA1 ACTB ACTC1 ACTG1 ACTN1 ACTN2 ACTN3 ACTN4 ACTR10 ACTR1B AFDN ALOX5 ANXA1 ANXA2 ANXA4 ANXA6 APP AR ARPC1A ARPC1B ARPC2 ARPC3 ARPC4 ARPC5
ARPC5L ARRB1 ARRB2 ATF7IP ATP5F1A BBS1 BBS4 BCL7C CALM1 CAP1 CAPZA1 CAPZB CARM1 CASK CAV1 CCT2 CCT3 CCT4 CCT5 CCT6A CCT7 CCT8 CD4 CDK5R2 CENPA
CFL1 CFL2 CHUK CLIC4 CLNS1A CNN2 CORO1A CPNE1 CPNE2 CPNE4 CSF1 CSNK1A1 CTNNA1 CTNNA2 CTNNA3 CTTN DDX3X DDX5 DHRS2 DMAP1 DMTN DNASE1 DPYSL2 DSTN DYNLL1
EEF1A1 EEF1B2 EIF3B EIF3C EIF3D EIF3E EIF3I EIF3K EIF3M EIF4A2 EMD ENO1 EPB41 EPB41L2 EPB41L3 ESR1 ESR2 EZR FARSB FHL3 FLII FLNA GABARAP GABARAPL1 GABARAPL2
GAPDH GNA12 GNAI2 GRIN1 GRIN2B GSN H2BC4 HCK HNF1A HNRNPA1 HNRNPA2B1 HNRNPAB HNRNPD HNRNPH1 HNRNPK HNRNPU HSD17B4 HSP90AA1 HSP90AB1 HSPA1B HSPA8 HSPD1 IGF1R IKBKB IKBKE
IL7R INO80 IQGAP1 KAT5 KCNA1 KPNB1 LASP1 LCK LGALS13 LMNA LMOD1 LRPPRC LRRK2 LYN MAP1B MAP1LC3A MAP1LC3B MAP2 MAP3K1 MAP3K14 MAP3K3 MAP3K7 MAPT MARCKS MCL1
MDM2 MEPCE MGMT MICALL2 MME MORF4L1 MORF4L2 MRGBP MX1 MYC MYH1 MYH10 MYH11 MYH13 MYH14 MYH15 MYH16 MYH2 MYH3 MYH4 MYH6 MYH7 MYH7B MYH8 MYH9
MYL10 MYL11 MYL12A MYL12B MYL2 MYL3 MYL4 MYL5 MYL6 MYL7 MYL9 MYO18B MYO1E MYOC NCALD NCF1 NCF2 NEBL NFASC NOS2 NPM1 NRAP NSMAF NT5E NUCLEOLIN
P2RX7 PARVA PARVB PARVG PCYT1A PCYT1B PDE4DIP PDLIM5 PFDN1 PFDN4 PFN1 PFN2 PFN3 PFN4 PHACTR4 PHB1 PKNOX1 PLA2G4A PLCG1 PLD1 PLD2 PLS1 POLR2A PPP1R9A PPP1R9B
PRKCA PRKCB PRKCD PRKCE PRKCG PRKCH PRKCQ PSTPIP1 PTN RAB4A RAB8B RAC1 RAC2 RACK1 RAD51 RAD52 RAN RDX RHOA RIPK1 RIPK2 RIPK3 RPA1 RPA2 RPA3
RPL11 RPL18 RPL22 RPL7 RPL7A RPLP0 RPLP1 RPS10 RPS12 RPS13 RPS18 RPS19 RPS24 RPS3A RPS4X RPS7 RPS8 RPS9 RPSA RUVBL1 RUVBL2 S100A11 SCN10A SHBG SLC2A4
SMAD3 SMAD9 SMARCA4 SMARCC2 SMARCE1 SNCA SPTAN1 SPTBN2 SSH1 SSH2 SSH3 SSRP1 STAU1 STX4 SVIL SYN1 SYNJ2BP TANC1 TGM2 TJP1 TJP2 TJP3 TLN1 TMSB4X TMSB4XP1
TMSB4XP4 TMSB4XP8 TMSB4Y TNNI2 TNNI3 TNPO1 TPM1 TPM2 TPM3 TPM4 TSC1 TUBA1A TUBB UBB VASP VCL VDAC1 VDAC2 VDAC3 VIM VSNL1 WAS WASF1 WASF2 WASF3
WASL XPO6 YBX1 YWHAB YWHAZ ZYX
